# NOMO3

Organism: Homo sapiens
Source: miEAA, miRTarBase mature

microRNAs (7):
hsa-miR-149-5p, hsa-miR-362-5p, hsa-miR-615-3p, hsa-miR-484, hsa-miR-766-3p, hsa-miR-877-3p, hsa-let-7b-5p
